Organism: Saccharomyces cerevisiae
Source: YeastEnrichr library GO Biological Process 2018
Set type: genes annotated to a Gene Ontology biological process

Genes (23):
PEX6, CAJ1, PEX17, PEX12, PEX4, PEX14, PEX10, PEX13, PEX9, AFG1, MDH2, DJP1, PEX15, PEX1, PEX21, PEX8, PEX7, PEX18, PEX5, PEX22, GPD1, PEX25, PEX2

Set: protein import into peroxisome matrix (GO:0016558)
